Organism: Nakaseomyces glabratus CBS 138
Source: Gene Ontology annotations
Aspect: molecular function
Evidence codes: IEA electronic annotation

Genes annotated directly (1):
- YCF1 (ATP-binding cassette glutathione S-conjugate transporter YCF1): enables, IEA

GO term: ABC-type phytochelatin transporter activity
Enables the directed movement of a phytochelatin from one side of a membrane to the other. Phytochelatins are a group of peptides that bind metals (Cd, Zn, Cu, Pb, Hg) in thiolate coordination complexes.
Identifier: GO:0044604
Synonyms: ABC-type phytochelatin transmembrane transporter activity
Parent terms: is a ABC-type transporter activity
